Organism: Mus musculus
Source: UniBind robust binding sites (part 3 of 5)
Method: ChIP-seq peaks with a well-placed motif match, within 1000 bases of a transcription start site; from most of the collection's experiments

Genes with a site, most supported first, continued:
C2, Gm20547, Zbtb12, Ehmt2, Slc44a4, Neu1, Vars1, Vwa7, Sapcd1, Clic1, ENSMUSG00000096022, Ddah2, Ly6g6d, Ly6g5c, Csnk2b, Gpank1, D17H6S53E, Gm20522, Prrc2a, Gm17705, Aif1, Ncr3-ps, Lst1, Tnf, Mir6974,
Lta, Gm16181, Atp6v1g2, Nfkbil1, H2-D1, Gm18734, H2-Q1, H2-Q4, ENSMUSG00000079505, Pou5f1, ENSMUSG00000093516, Tcf19, Cchcr1, Psors1c2, Cdsn, Sfta2, Mucl3, Vars2, Ddr1, ENSMUSG00000086867, Ier3, Flot1, Ppp1r18, ENSMUSG00000087443, ENSMUSG00000098716,
2310061I04Rik, Gm16279, Atat1, Abcf1, Gnl1, Prr3, H2-T13, Gm20447, ENSMUSG00000092457, Gm20392, Gm20391, Rpp21, Trim39, H2-M10.2, Trim26, Trim15, Trim10, Zfp57, Gabbr1, Or2h2, Or14q1-ps1, Adgrf2, Cd2ap, Slc25a27, Cyp39a1,
Enpp5, Runx2, ENSMUSG00000073394, Supt3, ENSMUSG00000096425, Cdc5l, B230354K17Rik, Aars2, Drc5, Tmem151b, Slc35b2, Hsp90ab1, Slc29a1, Mymx, Capn11, Gm16172, Mrpl14, Tmem63b, 1600014C23Rik, F630040K05Rik, Gm41584, Vegfa, ENSMUSG00000117287, Rsph9, Mad2l1bp,
Gtpbp2, Polh, Xpo5, Lrrc73, Tjap1, Dlk2, Zfp318, Crip3, Slc22a7, Ttbk1, Dnph1, Mir6976, Srf, Ptk7, Klc4, Cul7, Rrp36, Mea1, Klhdc3, Ppp2r5d, Pex6, Cnpy3, Ptcra, Pex39, Tbcc,
Ubr2, Trerf1, Cimip3, Gm50461, AI661453, Ccnd3, Gm20517, Bysl, Med20, Usp49, Tomm6, Frs3, Gm21981, Pgc, Tfeb, Gm15556, Foxp4, Treml2, Treml1, Nfya, Oard1, Tspo2, ENSMUSG00000088483, ENSMUSG00000105424, Tdrg1,
Mocs1, Gm20540, Daam2, Rftn1, Plcl2, Tbc1d5, Satb1, ENSMUSG00000103753, Rab5a, Kat2b, ENSMUSG00000117006, Pot1b, Zfp959, Ebi3, Gm16712, Shd, Fsd1, Mpnd, Sh3gl1, Chaf1a, Ubxn6, Hdgfl2, Sema6b, Tnfaip8l1, ENSMUSG00000106418,
Mydgf, Dpp9, Gm49879, Fem1a, Ticam1, Plin3, Uhrf1, Kdm4b, Ptprs, Safb2, Safb, Rpl36, Catsperd, Lonp1, Ranbp3, Ndufa11, Vmac, Fut4-ps1, Nrtn, Dus3l, Prr22, Rfx2, Mllt1, Acer1, Gtf2f1,
ENSMUSG00000109739, Khsrp, Crb3, Slc25a23, Dennd1c, Tubb4a, Tnfsf9, Gm11110, Gm49892, Tnfsf14, C3, Gpr108, Trip10, Gm46575, Vav1, Fbxl17, Fer, A930002H24Rik, Pja2, Man2a1, Vapa, Rab31, Ralbp1, Gm49871, ENSMUSG00000117335,
ENSMUSG00000117229, Twsg1, Ndufv2, Washc1, Mtcl1, Gm49937, Rab12, Gm47471, Lrrc30, Gm49949, Epb41l3, Zbtb14, ENSMUSG00000117069, Akain1, ENSMUSG00000096988, ENSMUSG00000097282, Tgif1, Gm9320, Myl12b, Myl12a, Gm49909, Myom1, Lpin2, Smchd1, Ndc80,
Mettl4-ps1, Spdya, Spdyaos, Wdr43, ENSMUSG00000117637, Togaram2, Alk, Ypel5, Lbh, Lclat1, E330032C10Rik, Memo1, Dpy30, Spast, Yipf4, Birc6, Gm50030, Fez2, Strn, Heatr5b, Gpatch11, Cebpz, Ndufaf7, Prkd3, Atl2,
Hnrnpll, Galm, Srsf7, Ttc39d, Sos1, Map4k3, ENSMUSG00000054957, Thumpd2, Pkdcc, Rpl21-ps7, Eml4, Mta3, ENSMUSG00000117442, ENSMUSG00000117611, ENSMUSG00000117431, ENSMUSG00000117446, Gm19696, ENSMUSG00000117393, Zfp36l2, Plekhh2, Abcg8, Abcg5, Ppm1b, Six2, Prkce,
Gm54542, 2010106C02Rik, Tmem247, Rhoq, Gm24648, C330024C12Rik, Mcfd2, Ttc7, 4833418N02Rik, 0610012D04Rik, Calm2, Gm28676, ENSMUSG00000117361, Msh6, Fbxo11, Ppp1r21, Lhcgr, Gm1976, Crem, Gm6225, Cul2, Bambi, Map3k8, 4833419F23Rik, Gm50096,
Zfp438, Zeb1, ENSMUSG00000063087, ENSMUSG00000103138, Kif5b, ENSMUSG00000117519, Epc1, Mir1893, Gm28529, Mpp7, Wac, ENSMUSG00000117505, Ccny, Gm7532, Usp14, Rock1, Greb1l, Snrpd1, Abhd3, 4930563E18Rik, Mib1, Cables1, ENSMUSG00000097440, Mir1901, Gm49968,
Gprasp3, Rmc1, Npc1, Ttc39c, Gm50063, Osbpl1a, Gm49970, Ss18, Taf4b, Kctd1, Cdh2, B4galt6, Rnf125, 4930426D05Rik, Mapre2, ENSMUSG00000086287, Zfp397, Zscan30, Galnt1, Rmp24, Slc39a6, Elp2, ENSMUSG00000114511, Pik3c3, Slc25a46,
ENSMUSG00000092124, Sap130, Ammecr1l, Wdr33, Lims2, Iws1, Proc, Map3k2, Bin1, ENSMUSG00000097413, Gypc, Camk4, ENSMUSG00000097710, Stard4, Nrep, Gm10549, Gm6052, Apc, Gm10548, Fam13b, Cdc23, Fam53c, Kdm3b, Egr1, Etf1,
Hspa9, Ctnna1, Sil1, Gm50149, Matr3, Paip2, Gm50163, Mzb1, Dnajc18, Ecscr, Sting1, Ube2d2a, Cxxc5, ENSMUSG00000100320, Gm50399, Gm41693, ENSMUSG00000118358, Gm50405, Psd2, 4930471G03Rik, Pura, Hbegf, Slc4a9, Ankhd1, Sra1,
E230025N22Rik, Tmco6, Ndufa2, Ik, Hars1, Hars2, Pcdha8, Gm10544, Pcdhb19, Rell2, Arap3, ENSMUSG00000118056, Pcdh1, ENSMUSG00000089983, Rnf14, Gnpda1, Ndfip1, Spry4, ENSMUSG00000118257, ENSMUSG00000099488, Fgf1, Gm15336, Nr3c1, Pabpc2, Sh3rf2,
Rbm27, Gm4013, Tcerg1, Ppp2r2b, Stk32a, Dpysl3, Jakmip2, Gm8390, Dcp2, Trim36, ENSMUSG00000103616, Ccdc112, Tmed7, Eif1a, Ap3s1, Atg12, Sema6a, Dmxl1, Tnfaip8, ENSMUSG00000086600, Srfbp1, Snx2, Snx24, Cep120, 9330117O12Rik,
Lmnb1, Megf10, Prrc1, Ctxn3, Slc12a2, Smim3, Dctn4, Rbm22, Myoz3, Synpo, Ndst1, Rps14, Camk2a, Pdgfrb, Mir6983, Hmgxb3, Slc26a2, Pde6a, Csnk1a1, Bvht, ENSMUSG00000097324, Il17b, Pcyox1l, Grpel2, 1500015A07Rik,
Afap1l1, Ablim3, Sh3tc2, Fbxo38, Spink10, Apcdd1, Gm50128, Txnl1, Wdr7, Nars1, Malt1, Gm50247, Zfp532, ENSMUSG00000117992, Gm50462, Sec11c, Gm50118, Rax, Lman1, Gnal, Mppe1, Cidea, B430212C06Rik, Tubb6, Afg3l2,
Prelid3a, Spire1, Ptpn2, Ldlrad4, Rnmt, Mims1, Tcf4, 4930503L19Rik, Stard6, Mbd2, Gm50262, Mex3c, Smad4, Elac1, Me2, Mapk4, Gm9925, Acaa2, ENSMUSG00000088689, Gm23119, BC031181, Gm50313, Dym, 2010010A06Rik, Smad7,
Gm20544, Ctif, Zbtb7c, ENSMUSG00000118311, Smad2, Hdhd2, Pias2, Loxhd1, Ark2c, Ark2n, ENSMUSG00000056682, Haus1, Atp5f1a, Pstpip2, Siglec15, Slc14a1, Adnp2, Naa12, Txnl4a, Slc66a2, Nfatc1, Atp9b, Sall3, Gm27239, Gm50424,
Mbp, Zfp236, Gm10524, Gm30889, Zfp516, Ptgr3, Zfp407, Cndp2, Dipk1c, Cyb5a, Timm21, Fbxo15, Socs6, Tmx3, Gm45871, Mrpl21, Ighmbp2, Ppp6r3, Lrp5, 1810055G02Rik, Gm36608, Kmt5b, Chka, ENSMUSG00000082848, Tcirg1,
Ndufs8, Aldh3b1, Unc93b1, Aldh3b2, Acy3, Tbx10, Gm16312, Doc2g, Ndufv1, Gstp3, Cabp2, Cdk2ap2, Pitpnm1, Tmem134, Aip, Cabp4, Gpr152, Coro1b, Ptprcap, Carns1, Tbc1d10c, Ppp1ca, Gm50230, Gm50251, Rad9a,
Gm30082, Clcf1, ENSMUSG00000117873, Pold4, Mir6985, Ankrd13d, Grk2, Kdm2a, Rhod, A930001C03Rik, Pcx, Lrfn4, Rce1, Rbm4b, Rbm14, Gm21992, Ctsf, Actn3, Zdhhc24, Peli3, B4gat1, Gm50388, Brms1, Rin1, Cd248,
LOC132660285, Tmem151a, Cnih2, ENSMUSG00000117710, Klc2, Pacs1, Sf3b2, Gm50203, Gal3st3, Eif1ad, Banf1, Sart1, ENSMUSG00000117959, Tsga10ip, Drap1, AI837181, Ccdc85b, Fibp, Efemp2, Mus81, ENSMUSG00000117966, Cfl1, Snx32, Ap5b1, Kat5,
Rela, Sipa1, Mir6987, Map3k11, Pcnx3, Gm50315, Kcnk7, Gm16538, Ltbp3, Scyl1, ENSMUSG00000043488, Neat1, ENSMUSG00000098543, ENSMUSG00000098974, ENSMUSG00000098986, Frmd8, Slc25a45, Tigd3, Dpf2, Gm42067, Cdc42ep2, Slc22a20, Syvn1, Mir6988, Znhit2,
Tm7sf2, Sac3d1, Snx15, Arl2, Ppp2r5b, Atg2a, Mir192, Mir194-2, Ehd1, Gm14963, Cdc42bpg, Men1, Map4k2, Mir6989, Sf1, ENSMUSG00000079467, Rasgrp2, Nrxn2, Gm14965, ENSMUSG00000052188, Gm50435, Rps6ka4, Ccdc88b, Prdx5, Trmt112,
Mir6990, Kcnk4, Gpr137, Bad, Plcb3, Ppp1r14b, Fkbp2, Vegfb, Dnajc4, Nudt22, Trpt1, Stip1, Macrod1, Flrt1, Otub1, ENSMUSG00000088680, Rcor2, Mark2, Spindoc, ENSMUSG00000099923, Zfta, Atl3, Lgals12, ENSMUSG00000081596, Slc22a8,
Chrm1, 9830166K06Rik, Slc3a2, Nxf1, Tmem179b, Hnrnpul2, Ttc9c, Lrrn4cl, Ubxn1, Uqcc3, Ints5, Ganab, Eml3, Rom1, Mta2, Eef1g, Ahnak, Gm50324, Gm50345, Fth1, Rab3il1, Fads3, Fads2, Fads1, Fen1,
Tmem258, ENSMUSG00000118330, Dagla, Syt7, Lrrc10b, Saxo4, Sdhaf2, Cpsf7, Tmem138, Cyb561a3, Ddb1, Tkfc, Pepf, Cd5, Cd6, Slc15a3, ENSMUSG00000118027, Tmem132a, Tmem109, Zp1, Ccdc86, Ms4a15, Ms4a1, Stx3, Dtx4,
Fam111a, Zfp91, Lpxn, Gm44505, Psat1, Gnaq, Gna14, Vps13a, ENSMUSG00000046388, Prune2, D030056L22Rik, Zfand5, 1110059E24Rik, Abhd17b, Cemip2, 2410080I02Rik, Klf9, Smc5, Mamdc2, Apba1, Tjp2, Pgm5, Zng1, Smarca2, 4931403E22Rik,
Gm35438, Kcnv2, Rfx3, Spata6l, Plpp6, Ak3, Rcl1, Jak2, Ric1, A930007I19Rik, Ermp1, Brd10, Gm50373, Il33, Uhrf2, Gldc, ENSMUSG00000118374, Dkk1, Prkg1, Asah2, Sgms1, Sgms1os1, Pten, Rnls, Stambpl1,
Fas, Lipa, Ifit1, Ifit1bl2, Slc16a12, Kif20b, A830019P07Rik, Pcgf5, Hectd2, Gm50112, Tnks2, Fgfbp3, Hhex, Gm38345, Exoc6, Cep55, ENSMUSG00000069554, Rbp4, Fra10ac1, Lgi1, Slc35g1, Plce1, Noc3l, Sorbs1, Aldh18a1,
Ccnj, Tm9sf3, Lcor, Frat1, Frat2, Pgam1, Mms19, Ubtd1, Ankrd2, Hoga1, 4933411K16Rik, Morn4, Avpi1, Marveld1, Zfyve27, Mir3085, ENSMUSG00000117728, R3hcc1l, Loxl4, Pyroxd2, Hps1, Gm16244, Hpse2, Got1, Slc25a28,
BC037704, Entpd7, Cutc, Cox15, Chuk, Scd2, Mir5114, Gm50334, Gm50337, Hif1an, Gm26644, Pax2, 1700039E22Rik, Slf2, Sema4g, Mrpl43, Twnk, Lzts2, Sfxn3, Kazald1, ENSMUSG00000117848, Tlx1, Tlx1os, ENSMUSG00000100417, Btrc,
ENSMUSG00000114673, Fbxw4, Fgf8, Npm3, Gm15491, Oga, Kcnip2, Armh3, 4930505N22Rik, Hps6, Ldb1, Pprc1, Elovl3, Pitx3, Nfkb2, 4833438C02Rik, Psd, Fbxl15, Cuedc2, Slc68a1, Actr1a, Sufu, Trim8, Arl3, Sfxn2,
Wbp1l, As3mt, Cnnm2, Nt5c2, Ina, Pcgf6, Taf5, Pdcd11, Atp5mk, Calhm2, Neurl1a, ENSMUSG00000118127, Mir6995, Sh3pxd2a, Gm50282, Sfr1, Gsto1, Gsto2, ENSMUSG00000092966, Itprip, Cfap58, Xpnpep1, Gm30381, Add3, ENSMUSG00000088855,
Mxi1, Smndc1, ENSMUSG00000117768, ENSMUSG00000097636, 4833407H14Rik, Dusp5, Gm50394, Smc3, Gm16299, Pdcd4, Shoc2, Bbip1, Gpam, ENSMUSG00000118099, Mir6715, Zdhhc6, Vti1a, Gm31912, Gm22271, Dclre1a, Nhlrc2, Ccdc186, Ablim1, Fhip2a, B230217O12Rik,
Trub1, Gm50285, Atrnl1, Gfra1, Spmip5, Hspa12a, Mir3086, Shtn1, Vax1, Slc18a2, Pdzd8, Rab11fip2, ENSMUSG00000091378, Cacul1, ENSMUSG00000092655, ENSMUSG00000117790, Nanos1, Eif3a, Dennd10, Sfxn4, Prdx3, Grk5, Fam171a1, Nmt2, Fam107b,
Frmd4a, Gm36988, Gm13175, ENSMUSG00000086018, Prpf18, Bend7, Sephs1, Phyh, Ucma, Optn, Camk1d, Sec61a2, ENSMUSG00000085818, Dhtkd1, A230108P19Rik, Echdc3, ENSMUSG00000087485, Usp6nl, ENSMUSG00000118578, Gm13391, Gm38386, Gm37866, Gata3, ENSMUSG00000025783, Taf3,
ENSMUSG00000103570, Atp5f1c, Kin, Sfmbt2, Gm13261, Pfkfb3, Il15ra, Ankrd16, Fbh1, E030013I19Rik, Itga8, Mindy3, Pter, Trdmt1, Vim, Hacd1, Stam, Stamos, Arl5b, Nsun6, Plxdc2, Nebl, Gm13330, Skida1, Mllt10,
Commd3, Bmi1, 4930426L09Rik, Pip4k2a, ENSMUSG00000056329, Etl4, Arhgap21, Gm13375, Apbb1ip, Pdss1, ENSMUSG00000069136, Abi1, Acbd5, Psd4, Pax8, Gm13459, Cacna1b, Ehmt1, Arrdc1, Zmynd19, Pnpla7, Mrpl41, Nsmf, ENSMUSG00000092845, Mir7664,
Entpd8, Gm53031, Gm13387, Nrarp, Nelfb, Stpg3, Slc34a3, Cysrt1, Rnf208, Ndor1, Tmem203, Anapc2, Ssna1, Tmem210, Grin1os, Uap1l1, Sapcd2, Entpd2, Npdc1, Fut7, Abca2, Clic3, Lcn12, C8g, Fbxw5,
Traf2, Edf1, Mamdc4, Phpt1, Ajm1, Rabl6, Fcnaos, Tmem141, Fcna, Lcn8, Lcn6, Lcn10, Obp2a, ENSMUSG00000087612, Kcnt1, Ubac1, Gm13554, Nacc2, ENSMUSG00000085545, Lhx3, Gm27196, Qsox2, Ccdc187, Gpsm1, Dnlz,
ENSMUSG00000086779, Card9, Snapc4, Gm13563, Pmpca, Entr1, Sec16a, 0610009E02Rik, Gm13358, Egfl7, Gm20532, Mir126a, Mir126b, Agpat2, Dipk1b, Snhg7os, Abo, Med22, Rpl7a, Gm23969, Gm22879, Gm24134, Surf4, Rexo4, Adamts13,
Cacfd1, Slc2a6, Gm13398, Mymk, Adamtsl2, Fam163b, Dbh, Sardh, AA645442, Vav2, Brd3os, Mir7578, Brd3, Rxra, Col5a1, ENSMUSG00000085766, ENSMUSG00000086560, Fcnb, F730016J06Rik, Olfm1, Ppp1r26, Pierce1, Mrps2, Ralgds, Cel,
Gm13381, Gtf3c5, ENSMUSG00000078061, Gfi1b, Tsc1, Ak8, Spaca9, Gm13385, Barhl1, Cfap77, Ttf1, Setx, Ntng2, 6530402F18Rik, Gm13401, Rapgef1, ENSMUSG00000048316, Prrt1b, Coq4, Trub2, Slc27a4, Urm1, Mir219a-2, Mir219b, Cercam,
ENSMUSG00000039798, Odf2, Sptan1, Mir6997, Set, Pkn3, Zdhhc12, Zer1, Tbc1d13, Kyat1, Phyhd1, Miga2, Gm16323, Crat, Ptpa, Ier5l, Cstad, Gm32316, ENSMUSG00000075416, Mir3089, ENSMUSG00000085491, Ntmt1, Prrx2, Ptges, Tor1b,
Tor1a, BC005624, Usp20, Fnbp1, Gpr107, D330023K18Rik, Ncs1, Ass1, Gm13426, Fubp3, Mir6998, Exosc2, Abl1, Gm13427, LOC139307843, Qrfp, Lamc3, Gm13441, Aif1l, Gm13442, Nup214, ENSMUSG00000050592, Plpp7, Prrc2b, ENSMUSG00000094251,
Uck1, Gm13611, Mir3154, Mir199b, Dnm1, Ciz1, Bbln, Lcn2, Ptges2, Slc25a25, Naif1, Eeig1, Pip5kl1, ENSMUSG00000075405, St6galnac4, St6galnac6, Ak1, Eng, Mir8093, Fpgs, Cdk9, Mir2861, Mir3960, Sh2d3c, 6330409D20Rik,
Tor2a, Ttc16, Ptrh1, Stxbp1, ENSMUSG00000085397, Niban2, Gm13523, Lrsam1, Rpl12, Snora65, Slc2a8, ENSMUSG00000085087, Gm23546, Angptl2, Gm13537, Ralgps1, Zbtb34, Gm38011, ENSMUSG00000085463, Mvb12b, ENSMUSG00000085987, ENSMUSG00000086904, C230014O12Rik, Gm38389, Pbx3,
Mapkap1, Gapvd1, Hspa5, Rabepk, Fbxw2, Psmd5, Phf19, Gm13448, Gm24905, Traf1, Rab14, Gm43128, Ggta1, Gm35202, Dab2ip, Gm13446, Gm43760, Ttll11, Gm43764, Lhx6, Mrrf, Rbm18, ENSMUSG00000087187, Ptgs1, Pdcl,
Rc3h2, Zbtb6, Rabgap1, Zbtb26, Strbp, Crb2, Dennd1a, Lhx2, Gm27197, Gm13589, Nek6, ENSMUSG00000108210, Gm44183, ENSMUSG00000083722, Nr5a1, Nr6a1, Wdr38, ENSMUSG00000085755, Rpl35, Golga1, Scai, Ppp6c, ENSMUSG00000083401, Qtman, Zeb2,
Acvr2a, Orc4, Mbd5, Epc2, Kif5c, Rnd3, Rbm43, Rif1, Arl5a, A430018G15Rik, Stam2, Fmnl2, Arl6ip6, Prpf40a, Gm14035, Nr4a2, Gpd2, ENSMUSG00000054181, Gm13531, Acvr1c, Gm13545, Acvr1, Upp2, Pkp4, Ccdc148,
Tanc1, Wdsub1, Marchf7, Ly75, Rbms1, Psmd14, ENSMUSG00000083018, ENSMUSG00000087518, Ifih1, Fign, Grb14, Cobll1, ENSMUSG00000086881, Scn3a, Scn2a, Galnt3, Ttc21b, Scn9a, Gm37964, Cers6, Lrp2, Bbs5, Ppig, Phospho2, Cfap210,
Klhl23, Ssb, Ubr3, Myo3b, Gm13631, Gm37026, Gad1os, ENSMUSG00000086699, Gorasp2, Gm26558, Tlk1, Dync1i2, Slc25a12, Hat1, Dlx2, Itga6, Pdk1, Sp3os, Sp3, Ola1, Gpr155, ENSMUSG00000087176, Chrna1os, Chn1, Atf2,
Atp5mc3, Lnpk, ENSMUSG00000087205, Gm28309, Hoxd9, Gm28793, ENSMUSG00000104570, Hoxd4, Hoxd1, Mtx2, Gm13652, ENSMUSG00000082152, Hnrnpa3, Gm24574, Agps, Rbm45, Osbpl6, Prkra, Fkbp7, Plekha3, Ube2e3, Itga4, Itprid2, Gm13674, Dnajc10,
Frzb, Nckap1, Dusp19, Zc3h15, Itgav, Gm13684, Fam171b, Zswim2, Tfpi, Btbd18, Zdhhc5, Clp1, ENSMUSG00000097187, Serping1, Ube2l6, Timm10, Slc43a1, Rtn4rl2, Ssrp1, P2rx3, Cnot12, Aplnr, Ptprj, Fnbp4, C1qtnf4,
Kbtbd4, Ndufs3, Ptpmt1, ENSMUSG00000091037, Celf1, Slc39a13, Spi1, Mybpc3, Nr1h3, Ddb2, Pacsin3, Arfgap2, Lrp4, Ckap5, F2, Arhgap1, Zfp408, Gm9821, Mir6999, Dgkz, ENSMUSG00000087018, Phf21a, Large2, Pex16, Frey1,
Mapk8ip1, Cry2, ENSMUSG00000085261, Mir7222, Chst1, Syt13, 4631405J19Rik, Prdm11, Tspan18, Mir7001, Cd82, Gm10804, Alx4, Ext2, Accs, Accsl, Gm13889, Alkbh3, Mir129-2, Mir129b, ENSMUSG00000075020, Ttc17, 2810002D19Rik, Iftap, Traf6,
ENSMUSG00000085417, Ldlrad3, Trim44, Pamr1, Apip, Pdhx, Gm13869, Elf5, Cat, Caprin1, Fbxo3, 4931422A03Rik, Cd59a, ENSMUSG00000087473, Hipk3, Gm13870, Qser1, Eif3m, Rcn1, Pax6, Elp4, Immp1l, Dnajc24, ENSMUSG00000074981, BB218582,
Arl14ep, Kcna4, Kif18a, Bdnf, Lin7c, Lgr4, Or4k42, Lpcat4, Slc12a6, ENSMUSG00000096764, Katnbl1, Scg5, Arhgap11a, Actc1, Zfp770, Dph6, Gm13972, Cdin1, Gm13977, Meis2, G630016G05Rik, ENSMUSG00000086328, ENSMUSG00000103562, ENSMUSG00000086462, ENSMUSG00000099470,
Spred1, Gm36979, 1700054M17Rik, Eif2ak4, Srp14, Bmf, Ankrd63, Inafm2, Ccdc9b, Disp2, Bahd1, Chst14, ENSMUSG00000084802, Rmdn3, Gm14137, Dnajc17, Zfyve19, Spint1, Rhov, Vps18, Dll4, Gm14207, Ino80, Ndufaf1, Rtf1,
Gm25857, Itpka, Ltk, Tyro3, Mga, Mapkbp1, Pla2g4b, Sptbn5, Vps39, Tmem87a, Ganc, Capn3, Haus2, Lrrc57, Stard9, Cdan1, AV039307, Ttbk2, Tmem62, ENSMUSG00000105465, Ccndbp1, Epb42, Tubgcp4, Zscan29, Map1a,
Gm14978, Ckmt1, Pdia3, Catsper2, Ell3, Serf2, Gm22953, ENSMUSG00000081967, Wdr76, Mfap1a, Frmd5, Golm2, Gm14019, Ctdspl2, Mageb3, Eif3j1, ENSMUSG00000104603, Spg11, Gm14050, Shf, Spata5l1, Slc30a4, Bloc1s6, Bloc1s6os, Sqor,
Slc24a5, Myef2, Dut, Fbn1, Shc4, Eid1, Secisbp2l, Cops2, Galk2, Dtwd1, Fam227b, ENSMUSG00000089480, Hdc, Gabpb1, Usp50, Sppl2a, Ap4e1, Blvra, Itpripl1, Ciao1, Tmem127, Stard7, ENSMUSG00000103957, Dusp2, ENSMUSG00000084628,
Kcnip3, Prom2, Mal, Mall, Nphp1, Mtln, Bub1, Bcl2l11, Morrbid, Spdye4c, Anapc1, Mertk, Tmem87b, Zc3h8, Chchd5, Gm14029, Slc20a1, Gm56350, Ckap2l, Gm14023, ENSMUSG00000086637, Sirpa, Stk35, Gm28196, Tmc2,
Idh3b, Ebf4, Cpxm1, 1700020A23Rik, Tmem239, ENSMUSG00000100963, Vps16, Pced1a, Mrps26, 4930473A02Rik, Lzts3, Ddrgk1, Itpa, Dnaaf9, Atrn, ENSMUSG00000085566, Gfra4, Adam33, Siglec1, Hspa12b, Adissp, ENSMUSG00000087405, Cenpb, Spef1, Cdc25b,
Ap5s1, Mavs, Pank2, ENSMUSG00000081652, Prnp, Prn, Prnd, Rassf2, Slc23a2, Gm14051, Pcna, ENSMUSG00000087377, Gpcpd1, Chgb, Crls1, Gm14104, Lrrn4, Fermt1, Gm36967, Mkks, Slx4ip, Gm56450, Jag1, Btbd3, Tasp1,
Pcsk2, Pcsk2os1, Gm11673, Dstn, Rrbp1, Snx5, Mgme1, ENSMUSG00000082313, Kat14, Pet117, Polr3f, Dzank1, Sec23b, Slc24a3, Gm11763, Naa20, Insm1, A930019D19Rik, Ralgapa2, Xrn2, Gzf1, Napb, Cst3, Zfp120, 3300002I08Rik,
Zfp442, Apmap, Entpd6, Pygb, Abhd12, Gins1, Ninl, Nanp, ENSMUSG00000088433, Nsfl1c, Fkbp1a, ENSMUSG00000087433, Snph, Tmem74b, Psmf1, Rspo4os, Angpt4, Fam110a, Slc52a3, Scrt2, Srxn1, Csnk2a1, Tbc1d20, Rbck1, Trib3,
Nrsn2, Defb45, Rem1, 1700030C14Rik, Id1, Cox4i2, Bcl2l1, Tpx2, Mylk2, Foxs1, Dusp15, Pdrg1, Xkr7, Hck, Tm9sf4, Pofut1, Plagl2, Asxl1, 2500004C02Rik, ENSMUSG00000082283, Nol4l, ENSMUSG00000079001, Commd7, Dnmt3b, ENSMUSG00000079000,
Mapre1, Bpifb3, Bpifb4, Bpifa1, Bpifb1, Bpifb5, Snta1, Cbfa2t2, 1700003F12Rik, E2f1, Pxmp4, Zfp341, ENSMUSG00000097602, Chmp4b, Raly, ENSMUSG00000084897, Ahcy, ENSMUSG00000109877, Itch, Map1lc3a, Trp53inp2, Ncoa6, Ggt7, Acss2, Gss,
ENSMUSG00000085010, Trpc4ap, Edem2, Procr, Mmp24, Mmp24os1, Eif6, Gm16098, Sack1c, Uqcc1, Gdf5, Cep250, Ergic3, 6430550D23Rik, Spag4, Cpne1, Rbm12, Gm28036, Nfs1, Romo1, Rbm39, Phf20, Epb41l1, Aar2, ENSMUSG00000055494,
Dlgap4, Gm14169, Myl9, Tgif2, 5730471H19Rik, Ndrg3, Dsn1, Mtcl2, Tldc2, Samhd1, Rbl1, Rpn2, Mroh8, Manbal, Src, Ctnnbl1, ENSMUSG00000062846, Tti1, Rprd1b, Tgm2, 1700060C20Rik, D630003M21Rik, Bpi, Gm24411, Snhg17,
Gm23925, Gm26003, Gm25129, Ralgapb, Adig, Actr5, Mir3474, Sack1d, Dhx35, ENSMUSG00000104628, Gm826, Mafb, Top1, Plcg1, Zhx3, Chd6, Gm45447, Srsf6, Ift52, Mybl2, Tox2, Jph2, Oser1, ENSMUSG00000099632, Gdap1l1,
Fitm2, ENSMUSG00000053353, R3hdml, Hnf4aos, Hnf4a, Ttpal, Serinc3, 0610039K10Rik, Pkig, Ada, Rims4, Ywhab, Tomm34, Stk4, Kcns1, Wfdc5, Rbpjl, Sys1, Gm14302, Gm20458, Dbndd2, Wfdc2, Wfdc16, Wfdc11, Wfdc3,
Dnttip1, Ube2c, ENSMUSG00000086453, Snx21, Spata25, Ctsa, Neurl2, Pltp, Pcif1, Zfp335, Zfp335os, Mmp9, Slc12a5, Cd40, Cdh22, Slc35h1, Elmo2, Zfp663, Zfp334, Ocstamp, Gm14437, Slc13a3, Trp53rka, Slc2a10, Eya2,
Zmynd8, ENSMUSG00000085274, Gm11461, Ncoa3, Gm11464, ENSMUSG00000085129, Gm14267, Prex1, ENSMUSG00000093063, Trp53rkb, Arfgef2, Cse1l, Stau1, Gm11470, Znfx1, Zfas1, ENSMUSG00000098430, Kcnb1, 1110018N20Rik, Gm14291, B4galt5, Slc9a8, Rnf114, Spata2, Gm11476,
Ube2v1, ENSMUSG00000093476, ENSMUSG00000085914, Gm20431, Peds1, Cebpb, Gm14321, ENSMUSG00000087684, Ptpn1, Ripor3, Gm14236, Gm52960, ENSMUSG00000087648, Adnp, Kcng1, Nfatc2, Mir7004, Zfp64, Tshz2, Pfdn4, Gm16796, Mims2, Spo11, Rae1, Rbm38,
Gm20490, ENSMUSG00000087442, Ctcfl, ENSMUSG00000087382, Zbp1, Rab22a, Ppp4r1l-ps, Vapb, Stx16, Gnas, Gnasas1, Ctsz, Zfp831, Gm14616, Phactr3, Gm14314, Cdh4, Taf4, 4921531C22Rik, Lsm14b, Psma7, Ss18l1, Gm17180, Hrh3, Osbpl2,
Adrm1, Lama5, Rps21, Mir3091, Cables2, Rbbp8nl, Gata5os, B230312C02Rik, Mir1a-1, Mir133a-2, Slco4a1, Mrgbp, Ogfr, Col9a3, Dido1, Gid8, ENSMUSG00000087550, Gm14339, Gm14342, Ythdf1, Nkain4, Gm14341, Arfgap1, Chrna4, Kcnq2,
Fndc11, Helz2, Gmeb2, Stmn3, Zgpat, Arfrp1, Lime1, Zbtb46, Abhd16b, Tpd52l2, Dnajc5, Uckl1os, Uckl1, Mir7006, Zfp512b, Samd10, Gm29797, Gm25879, Tcea2, Rgs19, Myt1, Pcmtd2, Polr3k, Gm6140, Zfhx4,
Pex2, Zc2hc1a, Il7, Gm16685, Stmn2, Hey1, Mrps28, Tpd52, Zbtb10, Zfp704, Fabp5, ENSMUSG00000104092, Zfand1, Snx16, E2f5, Gm38151, Ca13, Armc1, Mtfr1, Pde7a, ENSMUSG00000082766, ENSMUSG00000048106, Hps3, Agtr1b, Tbl1xr1,
Ect2, 1700125G22Rik, Fndc3b, Pld1, Tnik, Eif5a2, 1700112D23Rik, Mecom, ENSMUSG00000085702, ENSMUSG00000065361, ENSMUSG00000102505, Lrrc34, Lrriq4, Sec62, ENSMUSG00000097786, Prkci, Skil, Slc7a14, Gm37834, Zmat3, Zfp639, Gnb4, Actl6a, Ndufb5, Mrpl47,
ENSMUSG00000077559, Fxr1, Gm43077, Dnajc19, Gm29135, Gm42692, Atp11b, Dcun1d1, Acad9, Zfp267, Anxa5, 1810062G17Rik, Mir7009, Ccna2, Cetn4, Bbs12, Gm43439, Fgf2, Afg2a, Nudt6, Spry1, Gm42922, Gm5148, ENSMUSG00000077728, Intu,
Hspa4l, Mfsd8, Abhd18, Gm2011, 6430590A07Rik, Larp1b, Pgrmc2, Jade1, ENSMUSG00000103843, D3Ertd751e, Sclt1, Gm29741, Gm2345, Noct, Elf2, 4930577N17Rik, Mgarp, Ndufc1, Rab33b, Gm38160, Setd7, 5031434O11Rik, Gm38200, Gm30074, Gm20402,
Lhfpl6, Gm42901, Nhlrc3, Proser1, ENSMUSG00000105481, Ufm1, Exosc8, Alg5, Smad9, Rfxap, Ccna1, 4931419H13Rik, Ccdc169, Sohlh2, Dclk1, Tm4sf1, Wwtr1, Rnf13, Pfn2, 1700007F19Rik, ENSMUSG00000104586, Tsc22d2, Selenot, Erich6, Siah2,
4930593A02Rik, Mbnl1, Plch1, Gmps, Vmn2r7, Vmn2r-ps11, Vmn2r-ps13, Kcnab1, ENSMUSG00000090120, ENSMUSG00000103513, ENSMUSG00000065330, ENSMUSG00000103620, Ccnl1, Gm37305, Gm6546, Ptx3, Shox2, Rsrc1, Mlf1, Gm42568, Rarres1, Mfsd1, Schip1, 1110032F04Rik, Gm17641,
Ift80, Smc4, Trim59, Kpna4, Ppm1l, B3galnt1, Sptssb, Golim4, Gm37256, Fstl5, Rapgef2, 6430573P05Rik, Fnip2, 4930589L23Rik, Ppid, Tmem144, Gria2, Pdgfc, Ctso, Gucy1b1, Gucy1a1, Map9, Plrg1, Dchs2, Tlr2,
Tmem131l, Mnd1, Trim2, Fhdc1, ENSMUSG00000074513, Fbxw7, Gatb, ENSMUSG00000085527, Lrba, Dclk2, Gm24472, Kirrel1, Etv3, Etv3l, Lrrc71, Pear1, Ntrk1, Insrr, Sh2d2a, Crabp2, Nes, Hapln2, Naxe, Ttc24, Mef2d,
ENSMUSG00000097280, Gm3764, ENSMUSG00000092876, Mir3093, Mir9-1, Rhbg, Glmp, Tmem79, Smg5, Paqr6, ENSMUSG00000096792, Bglap2, Pmf1, Sema4a, Lmna, Gm37584, Mir1905, Ubqln4, Lamtor2, Ssr2, Arhgef2, Khdc4, Gm43714, Rit1, Syt11,
1500004A13Rik, Gon4l, ENSMUSG00000065236, Msto1, Ash1l, Dap3, Rusc1, Pklr, Hcn3, Clk2, Entrep3, Gm43737, Thbs3, Mtx1, Mir92b, Muc1, Krtcap2, Trim46, Slc50a1, Efna1, ENSMUSG00000086389, Efna3, ENSMUSG00000097004, Adam15, Dcst1,
Zbtb7b, Gm15417, Lenep, Flad1, Cks1b, Shc1, Pygo2, Pmvk, Kcnn3, Adar, Chrnb2, Ube2q1, 4632404H12Rik, Gm55835, Gm8969, Il6ra, Gm42809, Atp8b2, Hax1, Gm19710, Ltap1, Ubap2l, Gm53012, Tpm3, Rab13,
Rps27, Slc39a1, Dennd4b, Gatad2b, ENSMUSG00000105350, Slc27a3, Ilf2, Snapin, Chtop, S100a13, S100a1, S100a14, S100a16, S100a3, Gm42674, S100a4, Lce3a, S100a10, Gm37430, Gm37882, Them4, Them5, Rorc, Gm43401, Tdrkh,
ENSMUSG00000097515, Gm42463, Riiad1, Celf3, Snx27, ENSMUSG00000105522, Selenbp2, Cgn, Pogz, Psmb4, Rfx5, Gm15265, Zfp687, ENSMUSG00000085956, Psmd4, Pip5k1a, Vps72, Sema6c, Gabpb2, Gm16740, Cdc42se1, Mllt11, Anxa9, Cers2, ENSMUSG00000093424,
Arnt, Mcl1, Adamtsl4, Mir7014, Rprd2, Mrps21, C920021L13Rik, BC028528, Anp32e, Plekho1, Vps45, Otud7b, Gm22027, H2bc21, H2ac20, ENSMUSG00000064796, Terc, ENSMUSG00000104642, Txnip, ENSMUSG00000087610, Polr3gl, Ankrd34a, Lix1l, Pex11b, Gm42957,
Pias3, Rnf115, Polr3c, Pdzk1, Cd160, Gphr, Gja5, Acp6, Bcl9, Chd1l, Gm43075, Fmo5, Prkab2, Mir7225, ENSMUSG00000105245, Pde4dip, Notch2, Gm42821, Phgdh, Zfp697, Gdap2, Wdr3, 4930406D18Rik, Gm12485, Gm43463,
Man1a2, Trim45, Ptgfrn, Igsf3, Gm42938, Atp1a1, Slc22a15, Tspan2, Tspan2os, Nras, Dennd2c, Trim33, Gm25009, Syt6, Olfml3, Hipk1, Phtf1, Phtf1os, Magi3, Lrig2, ENSMUSG00000105659, Slc16a1, Gm29560, Gm29572, Gm43584,
Ppm1j, Mov10, St7l, Capza1, ENSMUSG00000105355, Cttnbp2nl, Kcnd3, Kcnd3os, Gm43847, Ddx20, Inka2, Rap1a, ENSMUSG00000000562, Gm53046, Wdr77, Atp5pb, Gm42890, Dennd2d, 2010016I18Rik, Dram2, Cept1, Cym, A630076J17Rik, ENSMUSG00000084640, Ahcyl1,
Csf1, ENSMUSG00000105944, Eps8l3, Gstm5, 4933431E20Rik, ENSMUSG00000049231, ENSMUSG00000087357, Gm12499, Gstm4, Ampd2, Gm12500, Gnai3, Gm12524, Amigo1, Cyb561d1, Atxn7l2, Psma5, ENSMUSG00000085102, Sort1, Gm12523, Mybphl, Psrc1, Gm12522, Celsr2, Gm43438,
Elapor1, ENSMUSG00000088185, Gm43435, Tmem167b, Wdr47, Gpsm2, Stxbp3, Prpf38b, Eeig2, Vav3, Prmt6, S1pr1, Gm9889, Dph5, A930005H10Rik, Extl2, Slc30a7, Cdc14a, Gm26358, Rtca, Sass6, Trmt13, Slc72a1, Slc35a3, Agl,
Snx7, Dpyd, Ptbp2, Rwdd3, Tlcd4, Cnn3, Gm42928, Gm42929, Gclm, ENSMUSG00000057359, Mir760, ENSMUSG00000105057, Gm42836, Fnbp1l, Pde5a, Usp53, Gm43287, Synpo2, Camk2d, ENSMUSG00000086679, Ank2, Larp7, Zgrf1, Neurog2, Pitx2,
Gm42630, Pou5f1-rs4, Elovl6, Gm35986, Pla2g12a, Casp6, Mcub, Ostc, Rpl34, Gm42997, Gm43349, Lef1, Lef1os1, Hadh, ENSMUSG00000097761, Aimp1, Tbck, Gm22322, Npnt, Ints12, Gstcd, Ppa2, Gm43254, Tet2, Gm42567,
ENSMUSG00000105595, Cxxc4, Ube2d3, 4930539J05Rik, Nfkb1, Gm43356, Mir6380, H2az1, ENSMUSG00000105676, Dnajb14, 1110002E22Rik, Adh5, Metap1, Eif4e, Mir1956, Gm43723, Rap1gds1, Gm32693, Unc5c, ENSMUSG00000089737, Pdlim5, Gm19166, Gtf2b, Pkn2, Gm43646,
Lmo4, Selenof, Hs2st1, Sh3glb1, Odf2l, Ddah1, Bcl10, 2410004B18Rik, Syde2, Ssx2ip, Ctbs, Rpf1, ENSMUSG00000048652, Prkacb, Ttll7, Adgrl2, Ptgfr, Gm43618, Gipc2, ENSMUSG00000097293, Dnajb4, Fubp1, Nexn, Miga1, Zzz3,
Pigk, Acadm, Cryz, Tyw3, Zranb2, ENSMUSG00000105834, Ankrd13c, Srsf11, Lrrc40, Gm43362, Wls, Rps20, Gm24016, Sdr16c5, Bpnt2, Fam110b, Ubxn2b, Nsmaf, Tox, Rab2a, Chd7, Asph, ENSMUSG00000092724, Gdf6, Cfap418,
ENSMUSG00000106355, Plekhf2, Trp53inp1, Ccne2, Ints8, Dpy19l4, Virma, Rad54b, Cibar1, Triqk, Runx1t1, ENSMUSG00000086068, Pip4p2, Tmem64, Osgin2, Ripk2, Parail, Cpne3, Rmdn1, Ccnc, Tstd3, Usp45, Coq3, Faxc, Ndufaf4

Transcription factor: Plagl1 (pleiomorphic adenoma gene-like 1)
